Organism: Homo sapiens
Source: Harmonizome dataset Phosphosite Textmining Biological Term Annotations
Set type: biological term
Association: protein-biological term associations by occurrence of biological term in abstracts of publications describing phosphosite on protein
Measurement: association by text-mining

Genes (219):
ACLY ADD2 ADRA2A AKT1 AKT1S1 AKT2 AMPH ARMC10 ATR AURKA BAD BCKDHA BCL10 BLVRA BRCA1 C3AR1 CACNA1B CACNA1E CALU CAMK2A CCNH CCNT1 CCR5 CDC25B CDC25C
CDCP1 CDK1 CDK2 CDK5 CDK5R1 CDK7 CDKN1A CEACAM1 CFTR CHEK1 CHEK2 CHRM2 COIL CORO1A CREB1 CRTC2 CTNNA1 CTNNB1 CTTN CYP3A4 DAB1 DAB2IP DAP DAPK1 DCTN1
DPYSL2 DPYSL3 DRD1 DVL2 EIF2S1 EIF4B EIF4EBP1 EIF5 ELK1 ESR1 EXO1 FOXO1 FPR1 FSHR G3BP1 GFAP GJC1 GMNN GSK3B GSTP1 HCLS1 HDAC5 HMGA1 HNF4A HNRNPA1
HSP90AB1 HSPB1 HSPB8 HTT IKBKB INSR IRAK1 IRF3 IRS1 ITPR1 JUN KCNB1 KCNH2 KIDINS220 KIZ KRT18 KRT8 LATS2 LMTK1 LPAR1 MAF1 MAP2 MAP2K5 MAP3K5 MAP3K7
MAP4 MAPK1 MAPK14 MAPK3 MAPK8 MAPKAPK2 MAPT MARCKS MARK1 MARK2 MCM3 MEF2A MELK MNAT1 MTOR MYB MYC NCF1 NCOA3 NDRG2 NEDD4L NEDD9 NEK2 NEK3 NFIL3
NFKBIA NR1I2 OCLN OPRD1 OPRL1 OPRM1 P2RX3 PAK1 PDGFRB PDPK1 PHLPP1 PIK3CD PIM1 PIN1 PINK1 PIP5K1B PKMYT1 PKN1 PLCG2 PLK4 PLN PPM1J PPP1CA PPP1R12A PPP1R14A
PPP1R1A PPP1R2 PPP1R2B PPP1R3A PPP2CA PRKCA PRKCB PRKCD PRKCQ PRKCZ PRKD1 PRKN PTEN PTGER4 PTK2B PTPN1 PTPN6 PXN PYGB RAB11A RAB5A RAB5B RAD9A RAF1 RELA
RGS19 RHOT1 RIMS1 RIN1 RPS6 RPS6KA3 RPS6KB1 RPS6KB2 RPTOR RUNX2 RUNX3 RXRA SCNN1B SCNN1G SET SF3B1 SGK1 SIK1 SIK2 SLBP SLC12A2 SLC9A3 SLC9A5 SMAD4 SPRY2
SPTAN1 SRC STAT3 STK11 STMN1 TBC1D4 TBL1X TBL1XR1 TBXA2R TCEAL1 TGFBR2 TP53 TRPC4 TUBG1 UBE2R2 VIPR1 WASL YWHAB YWHAE

Set: ser/thr
